Serine/threonine-protein kinase pim (PIM)
Therapeutic Target Database, clinical trial target

Class: Kinase
Function: Proto-oncogene with serine/threonine kinase activity involved in cell survival and cell proliferation and thus providing a selective advantage in tumorigenesis. Exerts its oncogenic activity through: the regulation of MYC transcriptional activity, the regulation of cell cycle progression and by phosphorylation and inhibition of proapoptotic proteins (BAD, MAP3K5, FOXO3). Phosphorylation of MYC leads to an increase of MYC protein stability and thereby an increase of transcriptional activity. The stabilization of MYC exerted by PIM1 might explain partly the strong synergism between these two oncogenes in tumorigenesis. Mediates survival signaling throughphosphorylation of BAD, which induces release of the anti-apoptotic protein Bcl- X(L)/BCL2L1. Phosphorylation of MAP3K5, an other proapoptotic protein, by PIM1, significantly decreases MAP3K5 kinase activity and inhibits MAP3K5-mediated phosphorylation of JNK and JNK/p38MAPK subsequently reducing caspase-3 activation and cell apoptosis. Stimulates cell cycle progression at the G1-S and G2-M transitions by phosphorylation of CDC25A and CDC25C. Phosphorylation of CDKN1A, a regulator of cell cycle progression at G1, results in the relocation of CDKN1A to the cytoplasm and enhanced CDKN1A proteinstability. Promote cell cycle progression and tumorigenesis by down-regulating expression of a regulator of cell cycle progression, CDKN1B, at both transcriptional and post- translational levels. Phosphorylation of CDKN1B,induces 14-3-3- proteins binding, nuclear export and proteasome-dependent degradation. May affect the structure or silencing of chromatin by phosphorylating HP1 gamma/CBX3. Actsalso as a regulator of homing and migration of bone marrow cells involving functional interaction with the CXCL12-CXCR4 signaling axis.

Drugs by highest clinical status
Phase 1/2: INCB53914 (inhibitor); SEL24
Phase 1: PIM447 (inhibitor); TP-3654
